pyrimidine dimer repair
Arabidopsis thaliana, Gene Ontology annotations

The repair of UV-induced T-T, C-T and C-C dimers.

Identifier: GO:0006290
Parent terms: is a DNA repair
Child terms with annotated genes: photoreactive repair (3); pyrimidine dimer repair by nucleotide-excision repair (1)
Aspect: biological process
Evidence codes: IMP mutant phenotype

Genes annotated directly (3):
- UVR3 (DNA photolyase family protein): acts upstream of or within, IMP PMID:9750104
- MSH6 (MUTS homolog 6): acts upstream of or within, IMP PMID:21307385
- MSH2 (MUTS homolog 2): acts upstream of or within, IMP PMID:21307385

Further genes annotated to more specific terms (4):
- PHR1
- UVH1 (Restriction endonuclease, type II-like superfamily protein)
- CRY3 (cryptochrome 3)
- PHR2 (photolyase/blue-light receptor 2)
